# M16.107 Oxidative stress

Organism: Homo sapiens
Source: BloodGen3 blood transcription modules
Method: co-expression across 16 blood transcriptome conditions

Genes (16):
- ABHD11 (abhydrolase domain containing 11)
- AMY1B (amylase alpha 1B)
- APOL1 (apolipoprotein L1)
- DSC2 (desmocollin 2)
- GPR155 (G protein-coupled receptor 155)
- LOC649362
- LOC651524
- LOC654335
- HS.275823
- HS.562974
- HS.563020
- MAP3K2 (mitogen-activated protein kinase kinase kinase 2)
- NXNL1 (nucleoredoxin like 1)
- RFX4 (regulatory factor X4)
- SOD2 (superoxide dismutase 2)
- TTC8 (tetratricopeptide repeat domain 8)

Module aggregate: A16
